Compounds and their targets, DGIdb
Organism: Homo sapiens
Each line gives the genes, then the name.

ADRA1B (inhibitor; GuideToPharmacology) -> RHO-TIA
ADRA1B (inhibitor; GuideToPharmacology); ADRA1A (inhibitor; GuideToPharmacology); ADRA1D (inhibitor; GuideToPharmacology) -> UPIDOSIN
ADRA1B (inhibitor; GuideToPharmacology); ADRA1A (inhibitor; GuideToPharmacology); ADRA1D (inhibitor; GuideToPharmacology) -> [125I]HEAT (BE2254)
ADRA1B (inhibitor; GuideToPharmacology); ADRA1A (inhibitor; GuideToPharmacology); ADRA1D (inhibitor; GuideToPharmacology) -> (+)-CYCLAZOSIN
ADRA1B (inhibitor; GuideToPharmacology); ADRA1A (inhibitor; GuideToPharmacology); ADRA1D (inhibitor; GuideToPharmacology) -> A-119637
ADRA1B (inhibitor; GuideToPharmacology); ADRA1D (inhibitor; GuideToPharmacology); ADRA1A (inhibitor; GuideToPharmacology) -> RO-70-0004
ADRA1D (NCI); ADRB1 (inhibitor; ChEMBL) -> METOPROLOL SUCCINATE
ADRA1D (PharmGKB); ADRA1B (PharmGKB); ADRA1A (PharmGKB) -> Alpha-adrenoreceptor antagonists
ADRA1D (TTD) -> Phenylephrine hydrochloride gel
ADRA1D (TTD) -> DL-017
ADRA1D (TTD) -> TRIMAZOSIN
ADRA1D (agonist; ChEMBL); ADRA1B (agonist; ChEMBL); ADRA1A (agonist; ChEMBL) -> METHOXAMINE HYDROCHLORIDE
ADRA1D (agonist; GuideToPharmacology); ADRA1B (agonist; GuideToPharmacology); ADRA1A (agonist; GuideToPharmacology) -> NS-49
ADRA1D (inhibitor; ChEMBL, TTD); ADRA1B (inhibitor; ChEMBL); ADRA1A (inhibitor; ChEMBL) -> BUNAZOSIN
ADRA1D (inhibitor; GuideToPharmacology) -> SKF 105854
ADRA1D (inhibitor; GuideToPharmacology); ADRA1A (inhibitor; GuideToPharmacology) -> SNAP5089
ADRA1D (inhibitor; GuideToPharmacology); ADRA1A (inhibitor; GuideToPharmacology); ADRA1B (inhibitor; GuideToPharmacology) -> INDORAMIN
ADRA2A (TTD) -> Clonidine topical gel
ADRA2A (TTD) -> Connexyn
ADRA2A (TTD); ADRA1A (TEND, TdgClinicalTrial) -> NICERGOLINE
ADRA2A (TdgClinicalTrial) -> ADX415
ADRA2A (inhibitor; ChEMBL, TTD, TdgClinicalTrial); ADRA2C (inhibitor; ChEMBL, TdgClinicalTrial); ADRA2B (inhibitor; ChEMBL, TdgClinicalTrial) -> FIPAMEZOLE
ADRA2A (inhibitor; GuideToPharmacology); ADRA2B (inhibitor; GuideToPharmacology); ADRA2C (inhibitor; GuideToPharmacology) -> BRL 44408
ADRA2A (inhibitor; GuideToPharmacology); ADRA2B (inhibitor; GuideToPharmacology); ADRA2C (inhibitor; GuideToPharmacology) -> ATIPAMEZOLE
ADRA2A (inhibitor; GuideToPharmacology); ADRA2B (inhibitor; GuideToPharmacology); ADRA2C (inhibitor; GuideToPharmacology) -> [3H]MK-912
ADRA2B (TTD) -> AGN-199981
ADRA2B (TdgClinicalTrial); ADRA2C (TdgClinicalTrial) -> OPC-28326
ADRA2B (agonist; ChEMBL); ADRA2A (agonist; ChEMBL, TTD); ADRA2C (agonist; ChEMBL) -> METHYLDOPATE HYDROCHLORIDE
ADRA2B (agonist; ChEMBL); ADRA2C (agonist; ChEMBL); ADRA2A (agonist; ChEMBL) -> LOFEXIDINE HYDROCHLORIDE
ADRA2B (agonist; ChEMBL); ADRA2C (agonist; ChEMBL); ADRA2A (agonist; ChEMBL) -> FADOLMIDINE HYDROCHLORIDE
ADRA2B (agonist; GuideToPharmacology); ADRA2A (agonist; GuideToPharmacology); ADRA2C (agonist; GuideToPharmacology) -> XYLAZINE
ADRA2B (inhibitor; GuideToPharmacology); ADRA2C (inhibitor; GuideToPharmacology); ADRA2A (inhibitor; GuideToPharmacology) -> ARC-239
ADRA2C (TTD) -> AGN-XX/YY
ADRA2C (TTD) -> PROPYLHEXEDRINE
ADRA2C (TTD) -> TETRAHYDROZOLINE
ADRA2C (TTD) -> BAY1193397
ADRA2C (TTD) -> Alpha-2c adrenergic receptor antagonist
ADRA2C (TTD) -> AMEZINIUM
ADRA2C (TTD) -> TETRASUL
ADRA2C (TTD); ADRA2A (TTD) -> FADOLMIDINE
